# Abnormal Hyoid Bone Lesser Horn Morphology MP:0009914

Organism: Mus musculus
Source: Enrichr library MGI Mammalian Phenotype Level 4 2024
Set type: genes associated with a phenotype
Resource: http://www.informatics.jax.org/

Genes (9):
- Bmp5 (bone morphogenetic protein 5)
- Dlx5 (distal-less homeobox 5)
- Eya1 (EYA transcriptional coactivator and phosphatase 1)
- Fgfr1 (fibroblast growth factor receptor 1)
- Hoxa2 (homeobox A2)
- Hoxa3 (homeobox A3)
- Pax9 (paired box 9)
- Pbx1 (pre B cell leukemia homeobox 1)
- Satb2 (special AT-rich sequence binding protein 2)
